# GOBP_ALKALOID_CATABOLIC_PROCESS

Organism: Homo sapiens
Source: MSigDB 2026.2.Hs, GO biological process

alkaloid catabolic process

Members (5):
BCHE, CYP2D6, CYP3A4, CES2, CYP3A5

Exact source: GO:0009822
